Phenotype: utilization of phosphorus source: decreased
Species: Candida albicans SC5314
Database: Candida Genome Database phenotype annotations
Description: The ability to utilize the specified compound as a source of phosphorus.
Child terms with annotated genes: utilization of phosphorus source: decreased (glycerophosphoinositol) (1)

Genes whose perturbation gives this phenotype (2):
- PHO84 (phosphate transporter): null, homozygous diploid, classical genetics PMID:28566496; null, homozygous diploid, classical genetics, growth defect in limiting phosphate (200 uM) PMID:37843297; null, homozygous diploid, classical genetics, mutant cannot grow under phosphate restriction at low pH PMID:39137212
- DFG16 (Dfg16p): null, homozygous diploid, classical genetics, low phosphate conditions at pH 8 or pH 7.4, no growth PMID:17367383

Further genes annotated to more specific terms (1):
GIT1
